Gene list: BL5668 (KANK2)
Species: Homo sapiens
Database: Harmonizome dataset NURSA Protein Complexes
Set type: protein complex
Association: protein-protein complex associations by identification of protein in complex recovered using IP-MS
Measurement: protein complex by immuno-precipitation followed by mass spectrometry

Genes (106):
DSP, NUCLEOLIN, RUFY1, CCT8, RAB11FIP5, ARHGEF1, EEF1A1, MAP2K1, TUBA1C, CKAP5, PRDX1, RPL13, NAV2, SNX33, DDX39A, TAGLN3, DLAT, CCAR2, HSPA1B, HSPA2, RPL11, EFTUD2, HSPA1L, MAD1L1, BAG6,
TUBB4B, SLTM, HSPA6, FASN, EIF4A3, YWHAB, PCBP1, PPFIBP1, TUBA3E, ENO1, ACTG2, NMNAT1, KIF21A, PPP1R21, NUDT21, MSH2, CCPG1, MSH6, SNX25, SEPTIN9, TRIP13, SNRNP200, EEF1A2, NDRG1, GAPDH,
HSPA8, TRIM28, TUBB6, GATD1, IQGAP1, RUVBL2, UTP20, DPP6, UBA52, MTA2, POLR1C, CCT2, BABAM1, HSP90AB1, HNRNPU, LMNA, TKT, ARHGAP35, DNAJA1, CNBD1, CEP170, MARS1, LDHA, RUVBL1, SF3A3,
ABRAXAS2, KPNB1, ACTG1, TUBB2A, PFKP, CCT4, INVS, HCFC1, SAR1A, HSPB1, KANK2, PUF60, VIM, FHL3, RRBP1, TXN, OSBPL3, CPSF6, HLTF, C4B, TTN, SCAPER, HSPA5, SF3B3, DDB1,
SFPQ, HNRNPM, TUBB, ELOC, TLN1, ZC3H18
